Organism: Rattus norvegicus
Source: Gene Ontology annotations
Aspect: biological process
Evidence codes: IEA electronic annotation; IMP mutant phenotype; ISO sequence orthology

Genes annotated directly (1):
- Hsf1 (heat shock transcription factor 1): involved in, IMP PMID:22216146

Genes annotated directly: involved in, IEA; ISO (4):
- Dnajb1 (DnaJ heat shock protein family (Hsp40) member B1)
- Dnajb2 (DnaJ heat shock protein family (Hsp40) member B2)
- Hspa2 (heat shock protein family A (Hsp70) member 2)
- Sacs (sacsin molecular chaperone)

Genes annotated directly: involved in, ISO (5):
Dnaja4, Dnajb6, Dnajb8, Hspa1a, Hspa1b

Further genes annotated to more specific terms (4):
Ifnb1 Mir219-2 Mir219a1 Sorl1

GO term: negative regulation of inclusion body assembly
Any process that decreases the rate, frequency, or extent of inclusion body assembly. Inclusion body assembly is the aggregation, arrangement and bonding together of a set of components to form an inclusion body.
Identifier: GO:0090084
Parent terms: is a negative regulation of cellular component organization; is a regulation of inclusion body assembly
Regulates: negatively regulates inclusion body assembly
Child terms with annotated genes: negative regulation of Lewy body formation (1); negative regulation of neurofibrillary tangle assembly (3)
